# Tial1 (Tia1 cytotoxic granule-associated RNA binding protein-like 1)

Organism: Mus musculus
Source: TFLink, small-scale evidence

Targets (1):
- Thy1 (thymus cell antigen 1, theta): inferred by curator [TRRUST]; PMID 20412850, 29087512
